TG(14:0/20:3n6/22:2(13Z,16Z))
Homo sapiens, Harmonizome dataset HMDB Metabolites of Enzymes

Link: http://www.hmdb.ca/metabolites/HMDB42621
Set type: metabolite
Association: protein-metabolite associations by manual literature curation
Measurement: association by literature curation

Genes (34):
- APOA1 (apolipoprotein A1)
- APOA4 (apolipoprotein A4)
- APOA5 (apolipoprotein A5)
- APOB (apolipoprotein B)
- APOC3 (apolipoprotein C3)
- APOE (apolipoprotein E)
- CD36 (CD36 molecule (CD36 blood group))
- CEL (carboxyl ester lipase)
- CES1 (carboxylesterase 1)
- CETP (cholesteryl ester transfer protein)
- CPT1A (carnitine palmitoyltransferase 1A)
- CPT1B (carnitine palmitoyltransferase 1B)
- CPT2 (carnitine palmitoyltransferase 2)
- DGAT1 (diacylglycerol O-acyltransferase 1)
- DGAT2 (diacylglycerol O-acyltransferase 2)
- LIPA (lipase A, lysosomal acid type)
- LIPC (lipase C, hepatic type)
- LIPE (lipase E, hormone sensitive type)
- LIPF (lipase F, gastric type)
- LIPG (lipase G, endothelial type)
- LPL (lipoprotein lipase)
- MGLL (monoglyceride lipase)
- MOGAT1 (monoacylglycerol O-acyltransferase 1)
- MOGAT2 (monoacylglycerol O-acyltransferase 2)
- MOGAT3 (monoacylglycerol O-acyltransferase 3)
- MTTP (microsomal triglyceride transfer protein)
- P4HB (prolyl 4-hydroxylase subunit beta)
- PLB1 (phospholipase B1)
- PNLIP (pancreatic lipase)
- PNLIPRP1 (pancreatic lipase related protein 1)
- PNLIPRP2 (pancreatic lipase related protein 2 (gene/pseudogene))
- PNPLA3 (patatin like domain 3, 1-acylglycerol-3-phosphate O-acyltransferase)
- PNPLA4 (patatin like domain 4, phospholipase and triacylglycerol lipase)
- SLC27A1 (solute carrier family 27 member 1)
